toll-like receptor signaling pathway
Xenopus tropicalis, Gene Ontology annotations

The series of molecular signals initiated by a ligand binding to a toll-like receptor of a target cell. Toll-like receptors directly bind pattern motifs from a variety of microbial sources to initiate an innate immune response.

Identifier: GO:0002224
Synonyms: TLR signaling pathway; toll-like receptor signalling pathway
Parent terms: is a pattern recognition receptor signaling pathway
Child terms with annotated genes: MyD88-dependent toll-like receptor signaling pathway (1); MyD88-independent toll-like receptor signaling pathway (2)
Aspect: biological process
Evidence codes: IBA biological aspect of ancestor; IEA electronic annotation

Genes annotated directly (3):
- traf3 (TNF receptor associated factor 3): acts upstream of or within, IEA
- unc93b1 (unc-93 homolog B1, TLR signaling regulator): acts upstream of or within, IEA
- XB5889249 (provisional ortholog of toll like receptor 1): acts upstream of or within, IEA

Genes annotated directly: acts upstream of or within, IEA | involved in, IBA (8):
- LOC100485358 (toll-like receptor 2)
- tlr14.3 (toll-like receptor14 isotype 3)
- tlr2 (toll like receptor 2)
- LOC100485927 (toll-like receptor 2 type-2)
- tlr6 (toll like receptor 6)
- tlr5 (toll like receptor 5)
- tlr1 (toll-like receptor 1)
- tlr14.2 (toll-like receptor14 isotype 2)

Genes annotated directly: involved in, IBA (11):
- LOC100487973 (toll-like receptor 2)
- LOC100495326
- LOC100495962 (toll-like receptor 8)
- LOC100498493
- lrrc19 (leucine rich repeat containing 19)
- tlr13 (toll-like receptor 13)
- tlr21 (toll-like receptor 21)
- tlr22 (toll-like receptor 22)
- tlr7 (toll like receptor 7)
- tlr8 (toll like receptor 8)
- tlr9 (toll like receptor 9)

Further genes annotated to more specific terms (3):
LOC101733659 myd88 ticam1
